Hereditary lysozyme Amyloidosis
Homo sapiens, DISEASES (Jensen lab), knowledge channel; confidence from 1 to 5

Identifier: AmyCo:20

Genes annotated directly (1):
- LYZ (lysozyme): confidence 4, AmyCo
